Organism: Rattus norvegicus
Source: Rat Genome Database disease ontology annotations
Evidence codes: ISO sequence orthology

Genes annotated directly (1):
- Guk1 (guanylate kinase 1): ISO from OMIM; ISO from ClinVar PMID:25741868

Disease: mitochondrial DNA depletion syndrome-21
A mitochondrial DNA depletion syndrome that is characterized by ptosis, ophthalmoparesis, and myopathic limb weakness, as well as variable hepatopathy and altered T-lymphocyte profiles and that has material basis in homozygous or compound heterozygous mutation in the GUK1 gene, which encodes guanylate kinase-1, on chromosome 1q42.
Identifier: DOID:0051029
Synonyms: MTDPS21
Parent terms: is a mitochondrial DNA depletion syndrome
